Organism: Caenorhabditis elegans
Source: WormEnrichr library GO Biological Process AutoRIF
Set type: genes linked to the term through PubMed papers that mention both

Genes (55):
- ccpp-1 (Cytosolic carboxypeptidase 1)
- jnk-1 (Stress-activated protein kinase jnk-1)
- hrde-1 (Argonaute protein hrde-1)
- emb-4 (AAA_12 domain-containing protein;DNA2/NAM7 helicase-like C-terminal domain-containing protein;Intron-binding protein aquarius)
- lite-1 (High-energy light unresponsive protein 1)
- gop-3 (SAM50-like protein gop-3)
- hmr-1 (Cadherin-related hmr-1)
- lgg-2 (Protein lgg;Protein lgg-2)
- nlp-8 (SFDRMGGTEFGLM)
- inx-1 (Innexin)
- mxl-2 (Max-like protein homolog 2)
- ife-2 (Eukaryotic translation initiation factor 4E-2)
- air-2 (Aurora/IPL1-related protein kinase 2)
- hlh-30 (Helix-loop-helix protein 30)
- edc-3 (DFDF domain-containing protein)
- mut-16 (MUTator)
- nhr-62 (NR LBD domain-containing protein;Nuclear hormone receptor family member nhr-62)
- rrf-1 (RNA-directed RNA polymerase)
- daf-16 (Forkhead box protein O)
- daf-15 (Raptor N-terminal CASPase-like domain-containing protein)
- tax-2 (Cyclic nucleotide-binding domain-containing protein)
- xpf-1 (DNA repair endonuclease XPF)
- mrp-1 (ABC-type glutathione-S-conjugate transporter)
- brc-1 (Breast cancer type 1 susceptibility protein homolog;RING-type E3 ubiquitin transferase BRCA1)
- smo-1 (Small ubiquitin-related modifier)
- lig-4 (DNA ligase IV)
- fasn-1 (Fatty acid synthase)
- him-6 (RecQ-like DNA helicase blm-1)
- pmk-1 (Mitogen-activated protein kinase pmk-1)
- npr-28 (G-protein coupled receptors family 1 profile domain-containing protein)
- wago-4 (Argonaute protein wago-4)
- sod-3 (Superoxide dismutase)
- skn-1 (BZIP domain-containing protein;Protein skinhead-1)
- flp-21 (GLGPRPLRF-amide)
- lin-32 (Protein lin-32)
- mel-26 (Protein maternal effect lethal 26;Protein roadkill)
- pod-2 (acetyl-CoA carboxylase;biotin carboxylase)
- mec-8 (RRM domain-containing protein)
- rsks-1 (Ribosomal protein S6 kinase beta)
- smu-2 (Smu-2 suppressor of mec-8 and unc-52 protein)
- tir-1 (ADP-ribosyl cyclase/cyclic ADP-ribose hydrolase;NAD(+) hydrolase tir-1;Sterile alpha and TIR motif-containing protein 1)
- ulp-1 (Sentrin-specific protease)
- cpl-1 (Cathepsin L-like)
- sir-2.1 (NAD-dependent protein deacetylase sir-2.1)
- arl-8 (ADP-ribosylation factor-like protein 8B)
- pro-2 (Nucleolar complex protein 2 homolog)
- egl-3 (Neuroendocrine convertase 2)
- mrpl-36 (Ribosomal protein)
- pha-4 (Defective pharyngeal development protein 4)
- glr-1 (Glutamate receptor 1)
- unc-52 (Basement membrane proteoglycan;Basement membrane-specific heparan sulfate proteoglycan core protein;Ig-like domain-containing protein)
- atfs-1 (Stress activated transcription factor atfs-1)
- rrp-8 (Ribosomal RNA-processing protein 8)
- ucr-11 (Cytochrome b-c1 complex subunit 10)
- ttll-11 (Tubulin polyglutamylase ttll-11)

Gene set: protein processing (GO:0016485)
